Disease: mitochondrial complex IV deficiency nuclear type 13
Species: Mus musculus
Database: Alliance of Genome Resources disease annotations
Description: A COX deficiency, infantile mitochondrial myopathy that has material basis in homozygous or compound heterozygous mutation in the COA6 gene on chromosome 1q42.
Identifier: DOID:0080360
Synonyms: CEMCOX4; COA6-RELATED CONDITION; fatal infantile cardioencephalomyopathy due to cytochrome c oxidase (COX) deficiency-4; fatal infantile cardioencephalomyopathy due to cytochrome c oxidase deficiency 4; MC4DN13
Parent terms: is a COX deficiency, infantile mitochondrial myopathy; is a autosomal recessive disease
Evidence codes: IEA electronic annotation

Associated genes (1):
- Coa6 (cytochrome c oxidase assembly factor 6): implicated via orthology, IEA based on COA6 (Hsa)
